# von

Organism: Homo sapiens
Source: Harmonizome dataset GeneRIF Biological Term Annotations
Set type: biological term
Association: gene-biological term associations from literature-supported statements describing functions of genes
Measurement: association by literature curation

Genes (107):
CTNNB1, EPAS1, YWHAZ, PLAGL1, CLU, THBS1, SH3GL2, ABO, MAPK8, CDC73, S100P, TRPM3, VEGFA, EDN1, ITGB3, RUNX2, FOXO4, HBA1, ADAMTS5, HIF3A, COL2A1, SPRY2, EPO, HIF1A, BRK1,
SLC18A2, ZFP36L1, CA12, CALM1, SELP, ANO2, MAP2K1, F10, HIF1AN, MAPK14, LRPAP1, ADRA2A, PSMC3, COPS8, PLA2G2A, VLDLR, XRCC6, ITGB1, CD40LG, SDHAF2, SELE, NOS3, KDR, GP1BA, E2F1,
ITGA2B, NFYA, F7, ALCAM, CXCR4, KDM5C, MYLK, LRP1, ADAMTS13, CHGA, TP53, F8, CLEC4M, ITGA2, MIR204, CD34, NMU, VWA1, JADE1, NDRG1, ANTXR2, ANXA2, PECAM1, VWF, MAP3K7,
HSP90AA1, P2RY12, COCH, PIAS4, IL17A, HSPB1, VWA2, STXBP5, PTH1R, KLC1, TREML4, EP300, HSPA4, CXCL8, MAPK1, SDHB, COL28A1, SDHD, BSG, USP20, LDLR, VHL, F2, LRP2, PLD1,
TLR4, CCND1, PTEN, STX2, SLC6A2, SLC18A1, CA9
